Organism: Homo sapiens
Source: Enrichr library lncHUB lncRNA Co-Expression
Set type: genes whose expression correlates most with the named gene across public RNA-seq samples
Resource: https://amp.pharm.mssm.edu/lnchub/

Genes (100):
ADCY9, AFF1, B3GNT9, BMP8A, C16orf46, C16orf89, CC2D2B, CLN5, CPQ, CSMD1, CTSB, CYRIA, DIO2, DRC11, DUOX1, DUOX2, DUOXA1, EFCAB13, EIF2B2, ENTPD1, EPOR, ESAM, EXOC3L2, FAM167A, FOXE1,
FRMD3, FRMD4B, FSCN2, GINM1, GNAS, GOLGA8A, GOLGA8B, GOLGA8S, GRIN2C, HHEX, HIRA, HSP90B1, HSPA5, INPP5J, IYD, KCNAB1, KCNJ15, KCNJ16, KHDRBS2, LIPG, LMO3, LPCAT2, LRRC2, LRRK2, MAOA,
MESD, MTCH1, MUC15, MXRA7, NALF2, NDFIP1, NKX2-1, NPNT, OR2W3, OTOS, PAX8, PBX3, PBXIP1, PCSK2, PDE8B, PEBP4, PIWIL1, PLPP3, PLVAP, RCBTB1, RIOX2, RSPH6A, SERGEF, SFTA3, SLC25A29,
SLC26A4, SLC4A5, SNX25, SORBS2, ST3GAL1, ST6GAL2, ST6GALNAC3, TCTN3, TENM1, TG, TMED4, TMEM215, TMEM233, TMEM243, TMEM50B, TMT1A, TPMT, TPO, TRAPPC3L, TRMT9B, TSHR, TXNL1, UST, VSTM4, WDR41

Set: LINC01789
